Mesenchymal cell_Breast_Human
Homo sapiens, Harmonizome dataset CellMarker Gene-Cell Type Associations

Mesenchymal cell cell from Breast tissue from Human (CL_0008019) (CellMarker)

Set type: cell type
Association: gene-cell type associations by data aggregation
Measurement: association by data aggregation

Genes (28):
ETS1 MSN ECM1 PTK2 MCAM CD248 CDH2 MMP2 THY1 ZEB2 TGFB1 TGFBR2 FBLN5 FN1 TIMP1 FBN1 PLAT TWIST1 PDGFRB CD44 SNAI1 ZEB1 CEL CTSC VIM
EGFR SPARC CD59
